Organism: Mus musculus
Source: TransmiR v3, ChIP-seq

Level 1: binding at a predicted promoter (30):
mmu-mir-101c mmu-mir-12201 mmu-mir-12203 mmu-mir-12206 mmu-mir-128-2 mmu-mir-138-2 mmu-mir-1903 mmu-mir-1970c mmu-mir-200a mmu-mir-200b mmu-mir-21c mmu-mir-22 mmu-mir-3064 mmu-mir-429 mmu-mir-466j mmu-mir-5116 mmu-mir-5124a mmu-mir-5621 mmu-mir-5627 mmu-mir-6236 mmu-mir-6335 mmu-mir-690 mmu-mir-6966 mmu-mir-7025 mmu-mir-7224
mmu-mir-759 mmu-mir-7687 mmu-mir-873a mmu-mir-876 mmu-mir-9768

Level 2: binding at a promoter supported by high-throughput data (1):
- mmu-mir-7009

Transcription factor: Lhx2 (LIM homeobox protein 2)
